peptidyl-lysine desuccinylation
Mus musculus, Gene Ontology annotations

The removal of a succinyl group (CO-CH2-CH2-CO) from a succinylated lysine residue in a peptide or protein.

Identifier: GO:0036049
Parent terms: is a peptidyl-lysine modification; is a protein desuccinylation
Aspect: biological process
Evidence codes: IMP mutant phenotype; ISO sequence orthology

Genes annotated directly (1):
- Sirt5 (sirtuin 5): acts upstream of or within, IMP (occurs in heart; occurs in mitochondrion) PMID:26388266 | involved in, IMP PMID:21908771; IMP PMID:22076378; ISO
